11032-49-8 CTD 00007385
Homo sapiens, Enrichr library DSigDB

Set type: genes related to a drug: targets, kinase assay hits, perturbation signatures and literature links
Resource: http://tanlab.ucdenver.edu/DSigDB/DSigDBv1.0/

Genes (14):
AHR BGLAP CDK4 CDKN2A COL1A1 ESR1 GAPDH IL1B NR1I2 PROX1 RB1 RXRA TDP1 TNFSF11
